Organism: Drosophila melanogaster
Source: FlyBase phenotype annotations (phenotypic class, or the anatomical structure affected)

Genes whose perturbation gives this phenotype (19):
- bs (blistered): bs<ex87> PMID:8625824; bs<ex84> PMID:8625824; bs<ex53> PMID:8625824; 2 more
- crb (crumbs): crb<D88-9> PMID:28306104; crb<D88-7> PMID:28306104; crb<S87-9> PMID:28306104; 5 more
- ETH (Ecdysis triggering hormone): ETH<25b> PMID:11807040
- Hayan (hayan): Hayan<UAS.cNa> PMID:22227521
- l(2)gl (lethal (2) giant larvae): l(2)gl<4> (ectopic, somatic clone) PMID:25762498
- Mmp1 (Matrix metalloproteinase 1): Mmp1<Q112stop> PMID:21669931
- ND-ACP (NADH dehydrogenase (ubiquinone) acyl carrier protein): ND-ACP<j4A6> PMID:10394906
- pck (pickel): pck<EA97> PMID:8510653; pck<G0012> (embryonic stage) PMID:18476830
- pnt (pointed): pnt<Δ88> PMID:8033206; pnt<Δ81> PMID:8244007
- rib (ribbon): rib<1> PMID:11532922
- sdt (stardust): sdt<EH681> PMID:8631272; sdt<78D22> PMID:8631272
- Spn28Dc (Serpin 28Dc): Spn28Dc<Δ2> (larval stage) PMID:22227521
- Stat92E (Signal-transducer and activator of transcription protein at 92E): Stat92E<HJ> PMID:8650180
- stumps (stumps): stumps<09904b>
- Tango1 (Transport and Golgi organization 1): Tango1<2L3443> (somatic clone) PMID:29138315
- tkv (thickveins): tkv<8> PMID:7720555
- trh (trachealess): trh<ET>; trh<5> PMID:8557189; trh<7> PMID:8557189; 8 more
- vvl (ventral veins lacking): vvl<dfr-B129> PMID:8657157; vvl<dfr-E82> PMID:7588073; vvl<GA3> PMID:24332544; 2 more
- yrt (yurt): yrt<75> (embryonic stage 13, germline clone) PMID:16950127

Further genes annotated to more specific terms (186):
2L0028, 2L0058, 2L0128, 2L0196, 2L0372, 2L0439, 2L0445, 2L1506, 2L1687, 2L1693, 2L2181, 2L2676, 2L2769, 2L3090, 2L3179, 2L3191, 2L3696, 2L3707, 2L3910, 2L4333, 2L4771, aft, ago, Alas, aop,
apn, apt, arm, Atpalpha, awd, balloon, bark, barr, Blimp-1, bnl, Btk, btl, Catsup, Chc, chico, cincher, cnk, comm, constricted, conv, corset, crok, crp, csw, CycA,
DAAM, dap, Delta, deltaCOP, dmt, dpy, dsb, dsh, Duox, ed, Egfr, Eogt, esg, exp, eya, fand, fj, flash-flood, form3, gammaCOP, garz, Gasp, GckIII, gcm, Girdin,
hb, heca, hh, Hr3, Hs2st, Hs6st, Hsp60C, if, InR, jing, kkv, knk, kune, Lac, LanA, loose-caboose, M6, Mad, mbo, Mcr, mew, Mipp1, mir-14, missing-parts, Mmp2,
mmy, Mrtf, Mtp, mys, N, nej, Np, nrv2, nst, obst-A, pasi1, peb, pio, ple, por, ptc, PTPMT1, Pu, put, pyd, Rab9, rhea, rho, Rho1, rtv,
ru, S, salm, sano, Sap-r, Sar1, sas, sax, scb, Sdc, sdk, Sec23, Sec24CD, Sec5, Sec61beta, seq, serp, sfl, sgl, shg, shi, short-round, shot, sima, sinu,
sl, sli, small-potatoes, sog, spi, sqh, sr, Src42A, steeple, sty, Taldo, Tb, thr, tin, tnc, tpr, Tsf2, ttk, twi, tyn, udt, uif, unpg, vari, verm,
Vha13, Vha26, Vhl, Vps35, wal, wash, wb, wg, wun, zfh1, Zpr1

Phenotype: tracheal section
Section of the tracheal system, consisting of cuticle-lined epithelium.
Identifier: FBbt:00005043
Parent terms: is a epithelial tube; part of tracheal system
Child terms with annotated genes: embryonic/larval tracheal section (190); pupal tracheal section (4); adult tracheal section (8); taenidial fold (19); tracheal node (9); taenidial channel (1); tracheal branch (164)
